Neurogenic scapuloperoneal syndrome, Kaeser type
Homo sapiens, Orphanet rare diseases and associated genes

A rare, genetic, neuromuscular disease characterized by adult-onset muscle weakness and atrophy in a scapuloperoneal distribution, mild involvement of the facial muscles, dysphagia, and gynecomastia. Elevated serum CK levels and mixed myopathic and neurogenic abnormalities are associated clinical findings.

Identifier: ORPHA:85146
Parent terms: is a Genetic motor neuron disease; is a Qualitative or quantitative defects of desmin

Associated genes (1):
- DES (desmin): disease-causing germline mutation(s), PMID:17439987
